ZNF418 (zinc finger protein 418)
Homo sapiens, ChEA3, ARCHS4 co-expression library

Content: the 300 genes whose expression follows the factor's most closely across public RNA-seq samples

Co-expressed genes (300):
CBX5 SSBP2 CXADR SDF4 RAB5C TIA1 ABI2 ZNF738 SZRD1 LRRC59 DPYSL2 HELLS P4HB FZD3 ZNF532 FNBP1L PTBP2 NREP ADD2 RAB1B QRFP MAP2 AASS RAB35 MAGI2
WNK3 MGAT4B APH1A TCF4 ARHGDIA MORF4L1 BEND4 ZNF254 GNB2 NR6A1 SOX4 ANXA11 ZNF483 U2AF2 TMED9 TP53BP1 ZNF286A IRAK1 CAPNS1 TUBA1A WDR1 FAM120A UPF1 CSMD2 ISY1-RAB43
GLB1L3 PPP6R1 ZNF814 HDGF ZIC2 RANBP17 SCML2 MYH9 GCNT2 TMSB15A CLASP2 ENAH MOGS TAGLN2 CENPB LRP10 OAZ1 SUGT1 NUCB1 SLC4A2 PRPF19 GANAB CLUH ZNF141 FGF13
ZNF649 SEC61A1 ZNF84 ELOVL6 STMN1 ZNF93 TRIM2 FOXG1 PRKCSH SOX11 CHPF2 HDAC2 ACTN4 NOMO2 ESRRA PTPRD LASP1 LRRC49 FLII MSN ZDHHC5 POLI SNRPN EIF4G1 ZNF626
FAT3 TRAF7 CTDNEP1 CHMP4B FUT9 NELFB TLN1 KIAA1958 ELF4 HMGB1 SURF4 FBRS ZNF598 TIAM2 RPS6KA4 ZNF292 CAPN2 MVP NANOG NASP INPPL1 ZNF43 LAMP1 PREX2 MAGI1
BEX4 PKM YKT6 SBNO2 AKT1S1 MYO1C RHOC PSIP1 MYT1L KIAA2013 PPIP5K2 TMEM259 KLHL23 ZNF677 KLHL7 MAP1B MLLT11 MYEF2 SKIDA1 OGFR SRP9 ERF DAAM1 GRINA ACVR2A
TRIM25 ATP5PBP4 TIGD1 EIF5A MARCHF6 NIBAN2 PIEZO1 TERF1 MMS22L VARS1 PCNX3 ZBTB7B TLE5 OR7E83P MTF2 NACC1 ZNF253 ZNF568 WSB1 ACVR2B NUDT10 DVL1 MSH2 CDH2 FURIN
CCDC90B MPPED2 ZNF713 CA14 SALL4 ZDHHC15 BAZ2B BMS1P1 ZNF826P RER1 ATP6V0C HNRNPL TPD52L2 S100A11 ACTN1 CERS2 N4BP2 CNTNAP2 BAG6 RBBP4 ZFP42 SLC39A7 ZNF417 MTA2 RUFY3
RO60 NFIA MINK1 CCND2 ZNF382 PDS5B CSRNP3 FIGN CSNK1G2 RNFT2 HNRNPUL1 DUS1L CFAP92 CLTB PLP2 CORO1B CRIPTO LMAN2 TAOK2 DNAJC5 TRAM1 PPP1R9A SCHIP1 DIAPH1 ZNF737
TUBB2B SH3BP5L DNMT3A MAPKAPK2 MRPL42 NBEA CALR CLPTM1L OR4K15 S100A10 BTF3L4 ARFGAP1 EIF4E PFN1 TNIP1 TTC3 ZNF91 ADNP PPP1R9B MAFK ACADVL PXN PGAP1 NME2 DZIP3
SEPTIN9 CHD7 ARPC1B ZFP14 RRBP1 ATXN7L3 ZNF891 NOP9 QSER1 CRMP1 PFN2 NUDT3 INTS1 CCNT2 TMEM214 ATAD3A GABRB3 FANCL JAKMIP2 PLXNB2 SCAF1 UBE2M MAPK1IP1L ANAPC2 CANT1
PHIP EFHD2 ZNF850 SLC27A4 BCL11A ZNF667 INF2 MPDZ SLC16A3 CAPN15 MSH6 ADGRL3 IGKV2D-26 CDC42EP1 FBXW5 NFE2L1 UBE2Z FAM221A SART1 EFCAB6 CAPN1 GRM7 SLC52A2 FAM161A UBE2Q1
